nickel cation transmembrane transporter activity
Gallus gallus, Gene Ontology annotations

Enables the transfer of nickel (Ni) cations from one side of a membrane to the other.

Identifier: GO:0015099
Parent terms: is a transition metal ion transmembrane transporter activity
Aspect: molecular function
Evidence codes: IBA biological aspect of ancestor

Genes annotated directly (1):
- SLC11A2 (solute carrier family 11 member 2): enables, IBA
